Disease: Noonan syndrome 4
Species: Mus musculus
Database: Rat Genome Database disease ontology annotations
Description: A Noonan syndrome that has material basis in heterozygous mutation in the SOS1 gene on chromosome 2p22.
Identifier: DOID:0060582
Synonyms: NS4
Parent terms: is a autosomal dominant disease; is a Noonan syndrome
Evidence codes: IAGP association of genotype and phenotype; IMP mutant phenotype; ISO sequence orthology

Genes annotated directly (1):
- Sos1 (SOS Ras/Rac guanine nucleotide exchange factor 1): IAGP from MouseDO; IMP PMID:21041952; ISO from CTD; 5 more
